# myeloid dendritic cell activation involved in immune response (GO:0002277)

Organism: Mus musculus
Source: miEAA, GO Annotations indirect mature

microRNAs (7):
mmu-miR-129-5p mmu-miR-297a-5p mmu-miR-669h-3p mmu-miR-675-3p mmu-miR-669k-3p mmu-miR-297b-5p mmu-miR-297c-5p
